dowling-degos disease
Homo sapiens, Enrichr library DisGeNET

Set type: genes associated with a disease
Resource: https://www.disgenet.org

Genes (13):
- ACAN (aggrecan)
- ADAM10 (ADAM metallopeptidase domain 10)
- CFH (complement factor H)
- CFHR5 (complement factor H related 5)
- COMT (catechol-O-methyltransferase)
- KRT5 (keratin 5)
- POFUT1 (protein O-fucosyltransferase 1)
- POGLUT1 (protein O-glucosyltransferase 1)
- PSENEN (presenilin enhancer, gamma-secretase subunit)
- SERPINA6 (serpin family A member 6)
- SHBG (sex hormone binding globulin)
- SIRT1 (sirtuin 1)
- TP53 (tumor protein p53)
